# HP_LOWER_LIMB_PAIN

Organism: Homo sapiens
Source: MSigDB 2026.2.Hs, Human Phenotype Ontology

Lower limb pain. An unpleasant sensation characterized by physical discomfort (such as pricking, throbbing, or aching) localized to the leg. [https://orcid.org/0000-0001-5208-3432]

Members (49):
GJB6, COL9A2, TBXAS1, MFN2, MMP13, KRT5, KRT16, ALDH18A1, B2M, SCN4A, MAFB, LEMD3, KRT17, ERLIN1, MME, COL9A3, BSCL2, COL11A1, NLRP12, COL2A1, SCO2, TRAPPC2, HTRA1, SPG7, FDXR,
TONSL, MATN3, MT-TK, COL9A1, FLNA, KRT6B, HEPHL1, TGFB2, COMP, GJB2, NAGLU, MT-ATP6, PRKRA, HSPB8, SLCO2A1, LRP6, LMX1B, RASA1, PLD4, ACP5, TGFB1, HYAL1, KRT6A, KRT14

Exact source: HP:0012514
